PAX2 (paired box 2)
Homo sapiens, ChEA3 tissue library, liver

Content: genes co-expressed with the factor in samples of this tissue

Co-expressed genes (300):
RBMY2XP, C1QL4, TRIM60P5Y, FAM90A18, FAM90A19, CDH6, B3GALT2, RGS4, NUAK2, CCDC40, KCNH3, COL10A1, SLC13A1, DCDC2, SYT13, RERG, KRT83, ZNF736P4Y, RP11-473E1.1, GABBR1, PKHD1, IGFBP7, RAB3IP, XKRYP6, XKRYP3,
DNM1, CFTR, CLCF1, OR2H5P, SCTR, PHLDB1, MYRF, PMEPA1, KIFC3, PRELP, AC112229.1, GRID1, APP, PLEKHH2, UMODL1, SLC34A2, C2CD4C, HDAC7, SNAP25, CYS1, PRAMEF14, OGT, AQP1, ANTXR1, EDAR,
CX3CL1, MGP, KIF12, AEBP1, BICC1, HNRNPA1P21, FGF1, RBPMS, OR12D1, ELOCP13, THBS2, ZNF736P11Y, SFRP2, MMP24, MTND4LP22, COLGALT2, EVC, OR2H2, ZNF676, RP11-223J6.1, FZD1, ARAFP2, DSCAML1, MAPK15, TACC1,
SFRP4, MTND4LP16, RNF19A, GALNT14, GPC4, EXD3, PPFIBP1, ZNF528, SFMBT2, SEL1L3, GALNT18, DLL1, SLFN13, LENG8, RAI1, GHRH, PSG8, PRAMEF32P, NEO1, BBS1, CFAP221, SMOC2, SLC3A1, KRT80, FGFR1,
EPHA10, ATP8A2, PCGF3, TMEM184A, CHIC1, PHC1, CRMP1, IRAG1, OR5V1, BGN, TPPP3, PTHLH, MMP11, KIF13B, PCDHB14, ISLR, KANSL1L, LIF, EPHA3, DMBX1, CA11, CTNND1, DLG3, HAS3, CTTNBP2,
RASAL2, OR12D2, CLDN9, FMNL2, TTLL3, SPP1, HIP1, WNK2, SDR42E1P2, RUSC2, TMC4, OR10Q1, DYRK2, SSPOP, ITGB8, DDR1, PLXDC2, HIP1R, ZNF532, PLXNB2, ITGB5, CASTOR3P, MTCO3P18, EPS8L1, CREB5,
PFKFB3, PLXDC1, CCDC54, ZDHHC1, ZSWIM4, ZNF618, CCDC191, AC068279.3, KIAA0753, CYTH2, PSORS1C1, TBC1D3P1, PCDHB13, SH3RF1, OR2H1, ITIH5, TMEM202, SRRM2, IFT140, ZNF594, KCNJ16, ABLIM1, SPEF2, EPS8, PLEKHG2,
RABL2B, MDGA1, ADAMTS16, STK36, FOXS1, ACTA2, CFAP43, ZMAT1, PRICKLE1, KHDC4, DENND6B, C6orf141, ZNF117, MXRA5, RP11-776A13.4, ARHGEF17, TPM1, LDOC1, BHLHE41, SMTN, LTB4R, CYP21A2, CIDEA, THY1, DTX3,
VMP1, BCL2, MINDY4, IL17D, STRC, RPL10, CACNA1C, SSC5D, MYH11, C1QTNF5, RP1-59B16.1, MYO1C, KCND1, RHEX, ZNF496, IL20, UNC5CL, TIGD7, RCAN2, RPSAP34, SCART1, GU182353.1, LRIG3, USH1C, GTF2IP4,
MECP2, PPP2R3A, WWC1, ENG, ZNF33B, TMEM132A, GRP, TRIM52, CTSH, CCNL2, RHPN1, MYEF2, CHST4, MC1R, AC096582.8, THSD4, OLIG3, SPRY1, RP11-475C16.1, CCDC74B, GCNT4, ATP1A1, AJAP1, CBLN2, MICALL2,
PDGFD, UNC13D, CCDC57, NPEPL1, MZF1, LAD1, ZSCAN9, OR9I2P, HNF1B, FSCN2, UVSSA, KLHL29, TMEM130, HEYL, FNDC1, RABL2A, FAM43A, NEK11, TGFB2, CTSK, ADM5, SH3RF3, FOXJ1, PLXNA3, SYNGAP1,
LRRC37A4P, ZNF276, PAEP, ATP10A, ANKRD29, IVNS1ABP, ASPHD1, FXYD2, ZBTB4, FAM90A15, ISLR2, NALCN, TNRC6C, CES5AP1, TTC3P1, GATD1, RP11-261C10.7, CFAP126, CYP21A1P, ATN1, SPRY4, MINK1, FGFR2, SMYD2, SPATA20
